Set: fatty acid elongation, monounsaturated fatty acid (GO:0034625)
Species: Drosophila melanogaster
Database: FlyEnrichr library GO Biological Process 2018
Set type: genes annotated to a Gene Ontology biological process

Genes (20):
CG33110, eloF, bond, CG31523, CG9459, Elo68alpha, CG30008, CG18609, CG17821, CG8534, CG9458, sit, CG6660, Elo68beta, CG16904, Elovl7, CG31522, CG31141, CG5326, Baldspot
